# PMC4149353-pone.0102909.s009.xlsx-Striatum PD UP-Symbol

Organism: Homo sapiens
Source: Enrichr library Rummagene signatures
Set type: gene sets mined from supplementary tables of open-access papers
Resource: https://rummagene.com/

Labelled up (325):
A2M, ABAT, ACADVL, ACO2, ACTG1, ACTN1, ADH5, AHCY, AIFM1, AK1, AKR1B1, ALCAM, ALDH2, ALDH6A1, ALDH9A1, ALDOA, ALDOC, AMPH, ANK2, ANKIB1, ANXA5, ANXA6, ANXA7, AP2A1, AP2A2,
APOE, APOO, APP, ASAH1, ATP1A2, ATP1A3, ATP1B1, ATP2B1, ATP2B4, ATP5F1A, ATP5F1B, ATP5F1C, ATP5PB, ATP5PO, ATP6V1A, ATP6V1B2, ATP6V1C1, ATP6V1E1, ATP6V1H, BCAN, BCAS1, BGN, BLVRB, CA1, CA2,
CACNA2D1, CADM2, CALB2, CALR, CALU, CAST, CBR1, CBR3, CCDC88C, CCNJL, CCT6A, CDH2, CEP290, CHL1, CISD1, CKB, CKMT1A, CKMT1B, CLTC, CLU, CNDP2, CNTN1, COX4I1, COX5A, CPNE5,
CRMP1, CRYM, CS, CST3, CTNNA2, CTSD, CYB5B, DBN1, DCLK1, DCTN2, DDAH1, DDT, DDTL, DLG2, DLST, DNM1L, DPP6, DPYSL2, DPYSL5, DST, EEF1A2, EIF4A2, EIF5, EIF5A, EIF5AL1,
ELMO1, ENO1, ENO2, EPB41L1, EPHX1, ERO1A, ETFA, FABP3, FAM162A, FAM53B, FH, FKBP2, FLOT2, FXYD7, GCSH, GDI1, GFAP, GJA1, GLO1, GLOD4, GLUD1, GLUD2, GLUL, GNAO1, GNPDA2,
GOT1, GOT2, GPD2, GPI, GPM6A, GSN, GSS, GSTM2, GSTM3, GSTO1, H2AC4, H2AC8, H2BC13, H3-3A, H3-5, HACD3, HAGH, HDHD2, HP, HPCA, HPCAL4, HPR, HPRT1, HSP90AA1, HSP90AA4P,
HSP90AB1, HSP90AB3P, HSP90B1, HSP90B2P, HSPA1B, HSPA5, HSPA8, HSPA9, HSPB1, HSPD1, HSPH1, HYOU1, IAH1, IGSF8, IMMT, INA, INF2, KCNAB2, KHDRBS1, L1CAM, LAMP5, LDHA, LETM1, LGALS1, LRG1,
MACF1, MAP1B, MAP2, MAP6, MC1R, MDH1, MDH2, ME3, MFN1, MT-CO1, MT-CO2, MTCH2, MYL12A, MYL12B, MYL6, NAP1L1, NAP1L4, NAPB, NAXE, NCAM1, NDRG2, NDUFAB1, NDUFS4, NEFH, NEFL,
NEFM, NEGR1, NFASC, NIF3L1, NIPSNAP1, NIPSNAP3A, NIPSNAP3B, NPEPPS, NPM1, OPA1, OPALIN, OXR1, PAICS, PAM, PCMT1, PEBP1, PFDN2, PFN1, PFN2, PGK1, PGM1, PGRMC1, PHB1, PHB2, PHGDH,
PITHD1, PKM, PLEC, POLR3B, PPIA, PPP1R16A, PPP2CA, PPP3CA, PPP3CB, PPP3R1, PRDX2, PRDX3, PRDX6, PRELP, PRXL2A, PSAT1, PSIP1, PSMA2, PSMA3, PSMA5, PSMA6, PSMA8, PSMB2, PSMB3, PSMB7,
PURA, PYGB, RAB11A, RAB2A, RAB3C, RAB5B, RAB5C, RALA, RAN, RCN1, RPS25, RTN4, SAMM50, SCG3, SCN4B, SCRN1, SDHA, SDHB, SFXN1, SH3BGRL3, SH3GLB2, SLC1A3, SLC25A4, SLC3A2, SLC4A4,
SLC6A17, SLF2, SNAP91, SOD2, SPARCL1, SPTAN1, SPTBN1, SRI, ST13, ST13P4, ST13P5, STIP1, STOML2, SV2A, SYN1, SYN2, SYT1, SYTL5, TAGLN3, TFG, TKT, TLN2, TMEM254, TMEM35A, TMPRSS6,
TNR, TPD52L2, TPI1, TPPP, TSN, TTN, TUBB1, TUBB3, TXNDC12, UCHL1, UFM1, UQCRC2, VAT1, VAT1L, VCL, VCP, VCPIP1, VDAC2, VDAC3, VIM, VWF, WBP2, YWHAE, YWHAZ, ZC3H14

Study: PMC4149353
